microRNA set: MIR858
Species: Arabidopsis thaliana
Database: miEAA, miRBase Family precursor

microRNAs (2):
ath-MIR858a, ath-MIR858b
